Organism: Homo sapiens
Source: Rat Genome Database disease ontology annotations
Evidence codes: IEP expression pattern; ISO sequence orthology

Genes annotated directly (2):
- H19 (H19 imprinted maternally expressed transcript): IEP PMID:31173326; ISO PMID:31173326
- THPO (thrombopoietin): IEP PMID:10822072

Disease: arteriosclerosis obliterans
Common occlusive arterial disease which is caused by ATHEROSCLEROSIS. It is characterized by lesions in the innermost layer (ARTERIAL INTIMA) of arteries including the AORTA and its branches to the extremities. Risk factors include smoking, HYPERLIPIDEMIA, and HYPERTENSION.
Identifier: DOID:5160
Parent terms: is a arteriosclerosis
